Organism: Dictyostelium discoideum
Source: Gene Ontology annotations
Aspect: biological process
Evidence codes: IBA biological aspect of ancestor

Genes annotated directly (1):
- DDB_G0289571 (hypothetical protein): involved in, IBA

GO term: detection of calcium ion
The series of events in which a calcium ion stimulus is received by a cell and converted into a molecular signal.
Identifier: GO:0005513
Synonyms: Ca2+ ion detection; calcium ion detection; calcium ion sensing; detection of Ca2+ ion
Parent terms: is a detection of chemical stimulus; is a response to calcium ion
